Gene list: Motor Cortex-cross-species cluster-Sst+ GABAergic Neuron 6
Species: Homo sapiens
Database: Enrichr library Azimuth 2023
Set type: marker genes of a cell type
Resource: https://azimuth.hubmapconsortium.org/

Genes (9):
PREX2, C8orf34, FBN2, ADAMTS20, L3MBTL4, MCAM, DCN, SLC8A1, SST
